# Cerebrohepatorenal Syndrome, Variant Types

Organism: Homo sapiens
Source: Rat Genome Database disease ontology annotations
Evidence codes: IAGP association of genotype and phenotype

Genes annotated directly (1):
- PEX5 (peroxisomal biogenesis factor 5): IAGP from ClinVar PMID:25741868; IAGP from ClinVar PMID:28492532

Identifier: DOID:9003063
Synonyms: Zellweger Syndrome, Variant Types
Parent terms: is a Zellweger syndrome
